GO term: glutathione transport
Species: Sus scrofa
Database: Gene Ontology annotations
Description: The directed movement of glutathione, the tripeptide glutamylcysteinylglycine, into, out of or within a cell, or between cells, by means of some agent such as a transporter or pore.
Identifier: GO:0034635
Parent terms: is a tripeptide transport; is a modified amino acid transport; is a sulfur compound transport
Child terms with annotated genes: glutathione transmembrane transport (5)
Aspect: biological process
Evidence codes: IEA electronic annotation

Genes annotated directly (1):
- MGST1 (microsomal glutathione S-transferase 1): involved in, IEA

Further genes annotated to more specific terms (5):
SLC25A39, SLC25A40, ABCC5, GJA1, ABCC1
